Relations of Homo sapiens NR4A1 in curated interaction databases, through Pathway Commons

NR4A1 interacts with ABCA5 (BioGRID) [PMID 21988832]; ABCB11 (BioGRID) [PMID 21988832]; ABCC13 (BioGRID) [PMID 21988832]; ABCC6 (BioGRID) [PMID 21988832]; ABCG8 (BioGRID) [PMID 21988832]; ACAD11 (IntAct/BioGRID) [PMID 28514442, 33961781]; AGO2 (BioGRID) [PMID 33087562]; AKAP8 (BioGRID) [PMID 33087562]; AKT1 (BioGRID/HPRD) [PMID 11274386]; ANKIB1 (IntAct/BioGRID) [PMID 20195357]; APEX1 (BioGRID) [PMID 28986522]; ARHGEF10L (IntAct/HPRD) [PMID 16169070]; ARHGEF5 (BioGRID) [PMID 21988832]; ATM (IntAct/BioGRID) [PMID 25640309]; ATXN1 (IntAct/BioGRID/HPRD) [PMID 16713569]; AXIN2 (BioGRID) [PMID 24584437]; BAG4 (BioGRID) [PMID 33087562]; BBS10 (IntAct/BioGRID) [PMID 21900206]; BCL2 (IntAct/BioGRID/HPRD) [PMID 14980220, 16434970, 18835031]; BCL2A1 (IntAct/BioGRID/HPRD) [PMID 18835031]; BCL2L10 (IntAct/BioGRID/HPRD) [PMID 18835031]; BNIP3L (IntAct/DIP) [PMID 24316735]; BRD4 (IntAct) [PMID 18305892, 22761572]; CALCOCO2 (BioGRID) [PMID 33087562]; CCDC47 (BioGRID) [PMID 33087562].
NR4A1 interacts with CCT2 (BioGRID) [PMID 33087562]; CCT6A (BioGRID) [PMID 33087562]; CCT7 (BioGRID) [PMID 33087562]; CD2AP (IntAct/BioGRID) [PMID 18654987]; CDKN1A (HPRD) [PMID 17139261]; CDKN2D (IntAct/BioGRID) [PMID 25416956, 31515488]; CENPB (IntAct) [PMID 20195357]; CHD1L (BioGRID) [PMID 21988832]; CHD3 (IntAct/BioGRID) [PMID 21900206]; CHD4 (IntAct/BioGRID) [PMID 19321449, 20195357]; CHEK2 (BioGRID) [PMID 21988832]; CHMP2B (IntAct) [PMID 20195357]; CLU (IntAct) [PMID 20195357]; CPNE3 (BioGRID) [PMID 33087562]; CPSF7 (BioGRID) [PMID 33087562]; CPT1A (BioGRID) [PMID 21988832]; CRBN (BioGRID) [PMID 33087562]; CSNK2A1 (BioGRID) [PMID 30224829]; CTNNB1 (BioGRID) [PMID 21986938, 26359353]; CUTA (IntAct/BioGRID) [PMID 20195357]; DCAF1 (IntAct) [PMID 20195357]; DDX19A (BioGRID) [PMID 33087562]; DDX39A (BioGRID) [PMID 32393512]; DDX3X (BioGRID) [PMID 33087562]; DDX5 (BioGRID) [PMID 33087562].
NR4A1 interacts with DHX15 (BioGRID) [PMID 33087562]; DIABLO (BioGRID) [PMID 21988832]; DKC1 (BioGRID) [PMID 33087562]; EEF1A1 (BioGRID) [PMID 19321449]; EP300 (BioGRID/HPRD) [PMID 12082103, 20438716]; ERC1 (IntAct) [PMID 20195357]; ESF1 (IntAct) [PMID 20195357]; ESS2 (BioGRID) [PMID 33087562]; EYA1 (BioGRID) [PMID 33087562]; EYA4 (BioGRID) [PMID 33087562]; FABP3 (IntAct) [PMID 20195357]; FAF1 (IntAct/BioGRID) [PMID 21900206]; FAM98A (BioGRID) [PMID 33087562]; FASTKD2 (BioGRID) [PMID 33087562]; FUBP3 (BioGRID) [PMID 33087562]; FXYD3 (IntAct/BioGRID/HPRD) [PMID 16169070]; GADD45GIP1 (BioGRID/HPRD) [PMID 15459248]; GK (IntAct/BioGRID) [PMID 21988832]; GLOD4 (IntAct/BioGRID) [PMID 21900206]; GLUD1 (BioGRID) [PMID 21988832]; GRK6 (IntAct/BioGRID) [PMID 28514442, 33961781]; GRWD1 (BioGRID) [PMID 33087562]; H1-2 (BioGRID) [PMID 33087562]; H1-4 (BioGRID) [PMID 33087562]; H4C1 (BioGRID) [PMID 30804502].
NR4A1 interacts with H4C11 (BioGRID) [PMID 30804502]; H4C12 (BioGRID) [PMID 30804502]; H4C13 (BioGRID) [PMID 30804502]; H4C14 (BioGRID) [PMID 30804502]; H4C15 (BioGRID) [PMID 30804502]; H4C16 (BioGRID) [PMID 30804502]; H4C2 (BioGRID) [PMID 30804502]; H4C3 (BioGRID) [PMID 30804502]; H4C4 (BioGRID) [PMID 30804502]; H4C5 (BioGRID) [PMID 30804502]; H4C6 (BioGRID) [PMID 30804502]; H4C8 (BioGRID) [PMID 30804502]; H4C9 (BioGRID) [PMID 30804502]; HADHA (BioGRID) [PMID 21988832]; HDAC1 (BioGRID) [PMID 33087562]; HDAC6 (BioGRID) [PMID 19321449]; HES1 (IntAct/BioGRID) [PMID 21900206]; HIF1A (BioGRID/HPRD) [PMID 18305400]; HNRNPA2B1 (IntAct/BioGRID) [PMID 21900206]; HNRNPH1 (BioGRID) [PMID 33087562]; HNRNPH2 (BioGRID) [PMID 33087562]; HNRNPL (BioGRID) [PMID 33087562]; HNRNPM (BioGRID) [PMID 33087562]; HNRNPR (BioGRID) [PMID 33087562]; HNRNPUL1 (BioGRID) [PMID 33087562].
NR4A1 interacts with HSP90AB1 (IntAct/BioGRID) [PMID 21900206]; HSP90B1 (IntAct) [PMID 20195357]; HSPA1A (BioGRID) [PMID 33087562]; HSPA1B (BioGRID) [PMID 33087562]; HSPA5 (BioGRID) [PMID 33087562]; HSPA7 (BioGRID) [PMID 33087562]; HSPA8 (BioGRID) [PMID 33087562]; HSPA9 (BioGRID) [PMID 33087562]; HSPH1 (IntAct) [PMID 20195357]; ID1 (BioGRID) [PMID 33990575]; IFI27 (IntAct) [PMID 22427340]; IFNA5 (IntAct) [PMID 33179750]; IMPDH2 (BioGRID) [PMID 33087562]; KAT2B (BioGRID/HPRD) [PMID 12082103]; KEAP1 (BioGRID) [PMID 33087562]; KHSRP (BioGRID) [PMID 33087562]; KPNA1 (BioGRID) [PMID 33087562]; KPNA6 (BioGRID) [PMID 33087562]; KRT2 (BioGRID) [PMID 33087562]; KRTAP10-1 (BioGRID) [PMID 25416956]; KRTAP10-5 (IntAct/BioGRID) [PMID 25416956]; LBR (BioGRID) [PMID 33087562]; LGALS3BP (BioGRID) [PMID 33087562]; LONRF1 (IntAct/BioGRID) [PMID 25416956]; LRRIQ3 (BioGRID) [PMID 21988832].
NR4A1 interacts with LSS (BioGRID) [PMID 21988832]; MAB21L2 (BioGRID) [PMID 21988832]; MAP3K1 (BioGRID) [PMID 16434970]; MAPK1 (HPRD) [PMID 11883936]; MAPK14 (IntAct/DIP) [PMID 25822914]; MAPK8 (BioGRID) [PMID 14612408, 17023523]; MATR3 (IntAct) [PMID 20195357]; MCCC2 (BioGRID) [PMID 33087562]; MDM2 (HPRD) [PMID 17139261]; MED1 (HPRD) [PMID 12082103]; MED31 (IntAct/BioGRID) [PMID 21900206]; MIDN (IntAct/BioGRID) [PMID 28514442, 33961781]; MPDZ (IntAct) [PMID 20195357]; MTA2 (BioGRID) [PMID 19321449]; MYBBP1A (BioGRID) [PMID 19321449]; MYT1L (IntAct) [PMID 20195357]; NACAD (IntAct/BioGRID) [PMID 21900206]; NCOA1 (BioGRID/HPRD) [PMID 12082103, 16002533]; NCOA2 (IntAct/HPRD) [PMID 12082103, 19095693]; NCOA3 (BioGRID/HPRD) [PMID 12082103]; NCOR2 (BioGRID/HPRD) [PMID 11559707, 16002533]; NDRG1 (BioGRID) [PMID 26359353]; NFKB1 (BioGRID) [PMID 21988832]; NONO (BioGRID) [PMID 33087562]; NR3C1 (IntAct/BioGRID) [PMID 21900206].
NR4A1 interacts with NT5DC2 (BioGRID) [PMID 33087562]; NUSAP1 (BioGRID) [PMID 33087562]; OTUB1 (BioGRID) [PMID 30905540]; OTUB2 (BioGRID) [PMID 30905540]; P4HB (BioGRID) [PMID 33087562]; PABPC1 (BioGRID) [PMID 33087562]; PABPC4 (BioGRID) [PMID 33087562]; PATZ1 (BioGRID) [PMID 33087562]; PCDHGC3 (IntAct) [PMID 20195357]; PCK1 (BioGRID) [PMID 28240261]; PELP1 (BioGRID) [PMID 19321449]; PGBD1 (IntAct/BioGRID) [PMID 25416956, 25910212]; PHGDH (BioGRID) [PMID 33087562]; PHIP (IntAct) [PMID 20195357]; PIAS1 (BioGRID) [PMID 28622293]; PIAS2 (BioGRID) [PMID 28622293]; PIAS3 (BioGRID) [PMID 28622293]; PKM (BioGRID) [PMID 33087562]; PLXND1 (IntAct) [PMID 24139859]; PML (BioGRID/HPRD) [PMID 12032831]; POLA2 (IntAct/BioGRID) [PMID 21900206]; PPARG (BioGRID) [PMID 11877444, 33087562]; PPBP (IntAct/BioGRID) [PMID 21900206]; PPM1A (IntAct/BioGRID) [PMID 21988832]; PRDX4 (IntAct/BioGRID) [PMID 21900206, 21988832].
NR4A1 interacts with PRDX6 (BioGRID) [PMID 21988832]; PREPL (IntAct) [PMID 20195357]; PRMT1 (IntAct) [PMID 19095693]; PRPF31 (BioGRID) [PMID 33087562]; PRPF39 (BioGRID) [PMID 33087562]; PSMC1 (BioGRID) [PMID 33087562]; PSMC5 (IntAct) [PMID 20195357]; PTBP1 (BioGRID) [PMID 33087562]; RBL1 (BioGRID) [PMID 21988832]; RELA (IntAct/DIP) [PMID 25822914]; RLIM (BioGRID) [PMID 24584437]; RNF111 (BioGRID) [PMID 24584437]; RNF4 (BioGRID) [PMID 28622293]; RNMT (BioGRID) [PMID 33087562]; ROBO2 (IntAct/BioGRID) [PMID 21900206]; RPL7 (IntAct/BioGRID) [PMID 21900206]; RPS6KA1 (HPRD) [PMID 16223362]; RPS6KA3 (HPRD) [PMID 16223362]; RPS6KA5 (IntAct/BioGRID/HPRD) [PMID 16223362, 25241761]; RPS6KA6 (IntAct/BioGRID/HPRD) [PMID 16169070]; RRP9 (BioGRID) [PMID 33087562]; RTCB (BioGRID) [PMID 33087562]; RTN4 (IntAct/BioGRID) [PMID 21900206]; RXRA (BioGRID) [PMID 7705655, 14980220, 17761950]; RXRG (BioGRID/HPRD) [PMID 12082103].
NR4A1 interacts with SEPTIN4 (IntAct) [PMID 20195357]; SERPINA4 (IntAct/BioGRID) [PMID 21900206]; SERPING1 (BioGRID) [PMID 21988832]; SLC25A4 (IntAct/DIP) [PMID 24316735]; SMAD3 (BioGRID) [PMID 21988832, 33990575]; SMAD7 (BioGRID) [PMID 24584437]; SMARCA2 (BioGRID) [PMID 33087562]; SMARCA4 (BioGRID) [PMID 33087562]; SMARCC1 (BioGRID) [PMID 19321449, 33087562]; SMARCC2 (BioGRID) [PMID 33087562]; SMARCD1 (BioGRID) [PMID 33087562]; SMARCD2 (BioGRID) [PMID 33087562]; SMARCD3 (BioGRID) [PMID 33087562]; SMARCE1 (BioGRID) [PMID 19321449, 33087562]; SMURF2 (BioGRID) [PMID 33990575]; SOCS4 (BioGRID) [PMID 21988832]; SQSTM1 (BioGRID) [PMID 28388439, 34645818]; STAT3 (IntAct/BioGRID) [PMID 21988832]; STAU1 (BioGRID) [PMID 33087562]; STAU2 (BioGRID) [PMID 33087562]; STK11 (IntAct/DIP) [PMID 25822914]; STK3 (BioGRID) [PMID 33087562]; STK4 (BioGRID) [PMID 33087562]; SUGT1 (BioGRID) [PMID 21988832]; SYNCRIP (BioGRID) [PMID 33087562].
NR4A1 interacts with TAB1 (BioGRID) [PMID 33087562]; TAF1 (BIND) [PMID 12808131]; TAF15 (BioGRID) [PMID 33087562]; TCF4 (IntAct/BioGRID) [PMID 21900206]; TCP1 (BioGRID) [PMID 33087562]; TERF1 (IntAct) [PMID 20195357]; TFG (BioGRID) [PMID 33087562]; TMOD3 (BioGRID) [PMID 19321449]; TMTC4 (IntAct/BioGRID) [PMID 28514442, 33961781]; TNRC6B (BioGRID) [PMID 33087562]; TOP2A (BioGRID) [PMID 19321449]; TP53 (IntAct/BioGRID/HPRD) [PMID 17139261, 23071566]; TRAF2 (BioGRID) [PMID 28388439]; TRIM13 (BioGRID) [PMID 30224829, 33087562]; TRIM28 (BioGRID) [PMID 19321449]; TUBA1A (BioGRID) [PMID 33087562]; TUBA1B (BioGRID) [PMID 33087562]; TUBB4A (IntAct/BioGRID) [PMID 20195357]; UPF1 (BioGRID) [PMID 33087562]; VASP (IntAct/BioGRID) [PMID 20195357]; VHL (BioGRID/HPRD) [PMID 18305400]; VIM (BioGRID) [PMID 33087562]; XPO1 (IntAct/BioGRID) [PMID 22427340, 26673895]; XRCC5 (BioGRID) [PMID 28431397]; YBX1 (BioGRID) [PMID 33087562].
NR4A1 interacts with YBX2 (BioGRID) [PMID 33087562]; YTHDF3 (BioGRID) [PMID 33087562]; YWHAZ (HPRD) [PMID 16223362]; ZNF326 (BioGRID) [PMID 33087562]; ZNF331 (IntAct/BioGRID) [PMID 21900206]; ZNF579 (IntAct/BioGRID) [PMID 21900206].